RNA exonuclease activity, producing 5'-phosphomonoesters
Escherichia coli K-12, Gene Ontology annotations

Catalysis of the hydrolysis of ester linkages within ribonucleic acids by removing nucleotide residues from the 3' or 5' end to yield 5' phosphomonoesters.

Identifier: GO:0016896
Synonyms: exoribonuclease activity, producing 5' phosphomonoesters; exoribonuclease activity, producing 5'-phosphomonoesters
Parent terms: is a RNA exonuclease activity
Child terms with annotated genes: 3'-5'-RNA exonuclease activity (9); 5'-3' RNA exonuclease activity (2); ribonuclease D activity (1)
Aspect: molecular function
Evidence codes: IDA direct assay; IEA electronic annotation

Genes annotated directly (4):
- rnr (RNase R): enables, IDA PMID:11948193
- rbn (ribonuclease BN): enables, IDA PMID:10625642; IDA PMID:19366704
- orn (oligoribonuclease): enables, IEA
- rnt (ribonuclease T): enables, IEA

Further genes annotated to more specific terms (8):
pnp, rnb, rnd, rnm, rph, sbcB, tatD, ygdG
